decreased adiponectin level
Mus musculus, Mouse Genome Informatics, Mammalian Phenotype annotations of single-gene genotypes

reduced concentration of a protein hormone that regulates glucose homeostasis and metabolism of lipids; it is normally produced by adipose tissue

Identifier: MP:0004893
Synonyms: reduced adiponectin level
Parent terms: is a abnormal adiponectin level; is a decreased hormone level; is a decreased protein level
Child terms with annotated genes: decreased circulating adiponectin level (25)

Genes whose perturbation gives this phenotype (15):
- Prdx3 (peroxiredoxin 3): Prdx3<tm1Hjha>/Prdx3<tm1Hjha> PMID:21902452
- Kbtbd2 (kelch repeat and BTB (POZ) domain containing 2): Kbtbd2<m1Btlr>/Kbtbd2<m1Btlr> PMID:27708159
- Nos1 (nitric oxide synthase 1, neuronal): Nos1<tm1Plh>/Nos1<tm1Plh> PMID:18413498
- Ncoa3 (nuclear receptor coactivator 3): Ncoa3<tm1.1Bwo>/Ncoa3<tm1.1Bwo> PMID:20534466
- Nos3 (nitric oxide synthase 3, endothelial cell): Nos3<tm1Plh>/Nos3<tm1Plh> PMID:18413498; Nos3<tm2.1Plh>/Nos3<tm2.1Plh> PMID:23291238
- Il11 (interleukin 11): Il11<tm1Moto>/Il11<tm1Moto> PMID:36424386
- Nos2 (nitric oxide synthase 2, inducible): Nos2<tm1Mrl>/Nos2<tm1Mrl> PMID:18413498
- Mstn (myostatin): Mstn<lean>/Mstn<lean> PMID:19208906
- Tbc1d4 (TBC1 domain family, member 4): Tbc1d4<tm1.2Arte>/Tbc1d4<tm1.2Arte> PMID:23078342
- Gt(ROSA)26Sor (gene trap ROSA 26, Philippe Soriano): Gt(ROSA)26Sor<tm1.1(CAG-Fto)Rdc>/Gt(ROSA)26Sor<tm1.1(CAG-Fto)Rdc> PMID:21076408; Gt(ROSA)26Sor<tm1.1(CAG-Fto)Rdc>/Gt(ROSA)26Sor<+> PMID:21076408
- Adipor1 (adiponectin receptor 1): Adipor1<tm1Dgen>/Adipor1<tm1Dgen> PMID:24531262
- Ccl2 (C-C motif chemokine ligand 2): Ccl2<tm1Rol>/Ccl2<tm1Rol> PMID:17473219
- Ucp2 (uncoupling protein 2 (mitochondrial, proton carrier)): Ucp2<tm1Rcq>/Ucp2<tm1Rcq> PMID:17395745
- Igfbp3 (insulin-like growth factor binding protein 3): Igfbp3<tm1Lex>/Igfbp3<tm1Lex> PMID:20926583
- Gstk1 (glutathione S-transferase kappa 1): Gstk1<tm1Pgb>/Gstk1<tm1Pgb> PMID:21826057

Further genes annotated to more specific terms (23):
Plscr3, Actb, Lepr, Pparg, Nucks1, Lnpep, Alkbh7, Prxl2a, Mark2, Bcat2, Cav1, Plaat3, Lcn2, Sik2, Lipe, Ces1d, Atm, Cd36, Adipoq, Ptpn11, Bscl2, Mc4r, Pnpla7
